vasculitis
Mus musculus (genes given as human orthologs), Harmonizome dataset MPO Gene-Phenotype Associations

A vascular disease that is characterized by inflammation of the blood vessels. (Human Disease Ontology, DOID_865)

Link: http://www.informatics.jax.org/searches/Phat.cgi?id=MP:0001864
Set type: phenotype
Association: gene-phenotype associations from phenotyping studies of knockout mice
Measurement: association by various assays depending on phenotype

Genes (20):
FCGR2B, TIMP3, PIP, SSBP2, TGFB1, IL1RN, FBN1, FAS, TP53, CTLA4, TK1, MTAP, GPX7, PTPN22, CHD2, IL2, TUSC2, IFNGR1, BCL2L11, TNIP1
